Organism: Homo sapiens
Source: DisGeNET, all sources
Class: Congenital Abnormality

Score 0.3 or more (1):
MEIS2

Score 0.1 to 0.3 (61):
- BMP4 (bone morphogenetic protein 4)
- ABCA4 (ATP binding cassette subfamily A member 4)
- ACTB (actin beta)
- ARL3 (ARF like GTPase 3)
- DDX3X (DEAD-box helicase 3 X-linked)
- EFNB1 (ephrin B1)
- NRG1 (neuregulin 1)
- ROR2 (ROR family WNT receptor 2)
- PAX3 (paired box 3)
- PAX7 (paired box 7)
- POU1F1 (POU class 1 homeobox 1)
- PROP1 (PROP paired-like homeobox 1)
- MASP1 (MBL associated serine protease 1)
- PTCH1 (patched 1)
- TGFBR1 (transforming growth factor beta receptor 1)
- TGFBR2 (transforming growth factor beta receptor 2)
- WNT3 (Wnt family member 3)
- LHX3 (LIM homeobox 3)
- NAA10 (N-alpha-acetyltransferase 10, NatA catalytic subunit)
- IKBKG (inhibitor of nuclear factor kappa B kinase regulatory subunit gamma)
- TP63 (tumor protein p63)
- HESX1 (HESX homeobox 1)
- NTN1 (netrin 1)
- GOSR2 (golgi SNAP receptor complex member 2)
- CEP104 (centrosomal protein 104)
- KIAA0586 (KIAA0586)
- EMG1 (EMG1 N1-specific pseudouridine methyltransferase)
- PIBF1 (progesterone immunomodulatory binding factor 1)
- COLEC10 (collectin subfamily member 10)
- SRCAP (Snf2 related CREBBP activator protein)
- KATNIP (katanin interacting protein)
- RPGRIP1L (RPGRIP1 like)
- SPECC1L (sperm antigen with calponin homology and coiled-coil domains 1 like)
- B9D1 (B9 domain containing 1)
- WNT4 (Wnt family member 4)
- AHI1 (Abelson helper integration site 1)
- BCOR (BCL6 corepressor)
- MKS1 (MKS transition zone complex subunit 1)
- INPP5E (inositol polyphosphate-5-phosphatase E)
- CC2D2A (coiled-coil and C2 domain containing 2A)
- SHTN1 (shootin 1)
- NXN (nucleoredoxin)
- TMEM237 (transmembrane protein 237)
- CPLANE1 (ciliogenesis and planar polarity effector complex subunit 1)
- COLEC11 (collectin subfamily member 11)
- TCTN1 (tectonic family member 1)
- CSPP1 (centrosome and spindle pole associated protein 1)
- TCTN2 (tectonic family member 2)
- FUZ (fuzzy planar cell polarity protein)
- ARMC9 (armadillo repeat containing 9)
- VANGL1 (VANGL planar cell polarity protein 1)
- PHF6 (PHD finger protein 6)
- LHX4 (LIM homeobox 4)
- TMEM67 (transmembrane protein 67)
- CEP41 (centrosomal protein 41)
- CCDC26 (CCDC26 long non-coding RNA)
- ARL6IP6 (ARF like GTPase 6 interacting protein 6)
- CEP120 (centrosomal protein 120)
- ARL13B (ARF like GTPase 13B)
- HYLS1 (HYLS1 centriolar and ciliogenesis associated)
- RSPO2 (R-spondin 2)

Score below 0.1, mostly text-mined (23):
- MSX1 (msh homeobox 1)
- CALML3 (calmodulin like 3)
- IRF6 (interferon regulatory factor 6)
- MTHFR (methylenetetrahydrofolate reductase)
- TGFA (transforming growth factor alpha)
- TGFB3 (transforming growth factor beta 3)
- CSRP3 (cysteine and glycine rich protein 3)
- COTL1 (coactosin like F-actin binding protein 1)
- WNT10A (Wnt family member 10A)
- CBS (cystathionine beta-synthase)
- CDH1 (cadherin 1)
- CYP1A1 (cytochrome P450 family 1 subfamily A member 1)
- EPHX1 (epoxide hydrolase 1)
- GABRB3 (gamma-aminobutyric acid type A receptor subunit beta3)
- GSTM1 (glutathione S-transferase mu 1)
- GSTT1 (glutathione S-transferase theta 1)
- HIF1A (hypoxia inducible factor 1 subunit alpha)
- JARID2 (jumonji and AT-rich interaction domain containing 2)
- MMP3 (matrix metallopeptidase 3)
- TCN2 (transcobalamin 2)
- CRISPLD2 (cysteine rich secretory protein LCCL domain containing 2)
- CFAP57 (cilia and flagella associated protein 57)
- ARID2 (AT-rich interaction domain 2)

Disease: Oral cleft
UMLS: C4021813
